GO term: photoreceptor activity
Species: Rattus norvegicus
Database: Gene Ontology annotations
Description: The function of absorbing and responding to incidental electromagnetic radiation, particularly visible light. The response may involve a change in conformation.
Identifier: GO:0009881
Parent terms: is a signaling receptor activity
Child terms with annotated genes: G protein-coupled photoreceptor activity (9)
Aspect: molecular function
Evidence codes: ISO sequence orthology

Genes annotated directly (1):
- Opn1mw (opsin 1, medium wave sensitive): enables, ISO

Further genes annotated to more specific terms (8):
Gpr52, Gpr88, Opn1sw, Opn3, Opn4, Opn5, Rgr, Rho
